# regulation of lysosome size (GO:0062196)

Organism: Homo sapiens
Source: miEAA, GO Annotations indirect mature

microRNAs (132):
hsa-miR-1293, hsa-miR-6729-3p, hsa-miR-4701-5p, hsa-let-7b-5p, hsa-miR-548az-5p, hsa-miR-363-5p, hsa-miR-193b-5p, hsa-miR-5196-3p, hsa-miR-5697, hsa-miR-6766-5p, hsa-miR-216a-5p, hsa-miR-95-5p, hsa-miR-362-5p, hsa-miR-7108-5p, hsa-miR-372-5p, hsa-miR-764, hsa-miR-335-5p, hsa-miR-148b-3p, hsa-miR-6807-5p, hsa-miR-19b-3p, hsa-miR-205-5p, hsa-miR-4257, hsa-miR-5186, hsa-miR-5693, hsa-miR-4725-5p,
hsa-miR-4676-5p, hsa-miR-575, hsa-miR-1299, hsa-miR-4761-5p, hsa-miR-4520-3p, hsa-miR-4303, hsa-miR-181c-5p, hsa-miR-6790-3p, hsa-miR-93-5p, hsa-miR-1825, hsa-miR-7162-3p, hsa-miR-3664-5p, hsa-miR-500b-5p, hsa-miR-4639-3p, hsa-miR-3934-5p, hsa-miR-4422, hsa-miR-4465, hsa-miR-4421, hsa-miR-588, hsa-miR-4476, hsa-miR-4435, hsa-miR-148a-3p, hsa-miR-6499-3p, hsa-miR-8071, hsa-miR-6832-5p,
hsa-miR-1303, hsa-miR-4295, hsa-miR-373-5p, hsa-miR-130a-3p, hsa-miR-4793-5p, hsa-miR-4634, hsa-miR-4474-3p, hsa-miR-1-3p, hsa-miR-3187-3p, hsa-miR-411-5p, hsa-miR-152-3p, hsa-miR-181b-5p, hsa-miR-1234-3p, hsa-miR-875-3p, hsa-miR-370-5p, hsa-miR-6756-5p, hsa-miR-3135b, hsa-miR-6876-5p, hsa-miR-193b-3p, hsa-miR-143-5p, hsa-miR-339-5p, hsa-miR-7-5p, hsa-miR-616-5p, hsa-miR-6794-3p, hsa-miR-6748-5p,
hsa-miR-4430, hsa-miR-3138, hsa-miR-378a-5p, hsa-miR-548s, hsa-miR-4483, hsa-miR-6821-3p, hsa-miR-504-3p, hsa-miR-128-3p, hsa-miR-548m, hsa-miR-483-5p, hsa-miR-125a-3p, hsa-miR-4796-3p, hsa-miR-7107-5p, hsa-miR-301a-3p, hsa-miR-3666, hsa-miR-6870-3p, hsa-miR-218-5p, hsa-miR-4670-3p, hsa-miR-6128, hsa-miR-3940-3p, hsa-miR-330-3p, hsa-miR-181a-5p, hsa-miR-371b-5p, hsa-miR-130b-3p, hsa-miR-4755-3p,
hsa-miR-4649-3p, hsa-miR-5698, hsa-miR-4638-5p, hsa-miR-328-3p, hsa-miR-454-3p, hsa-miR-26a-5p, hsa-miR-1304-3p, hsa-miR-6793-3p, hsa-miR-1285-5p, hsa-miR-3974, hsa-miR-1307-3p, hsa-miR-23b-3p, hsa-miR-640, hsa-miR-26b-5p, hsa-miR-197-3p, hsa-miR-8065, hsa-miR-1179, hsa-miR-3652, hsa-miR-301b-3p, hsa-miR-371a-5p, hsa-miR-10b-5p, hsa-miR-5699-3p, hsa-miR-595, hsa-miR-6777-3p, hsa-miR-122-5p,
hsa-miR-505-5p, hsa-miR-6745, hsa-miR-1297, hsa-miR-181d-5p, hsa-miR-548t-5p, hsa-miR-1193, hsa-miR-10a-5p
